GO term: hydrolase activity, acting on carbon-nitrogen (but not peptide) bonds, in cyclic amides
Species: Xenopus laevis
Database: Gene Ontology annotations
Description: Catalysis of the hydrolysis of any non-peptide carbon-nitrogen bond in a cyclic amide.
Identifier: GO:0016812
Parent terms: is a hydrolase activity, acting on carbon-nitrogen (but not peptide) bonds
Child terms with annotated genes: allantoinase activity (1); dihydroorotase activity (1); dihydropyrimidinase activity (1); beta-lactamase activity (3); hydroxyisourate hydrolase activity (2); imidazolonepropionase activity (1)
Aspect: molecular function
Evidence codes: IEA electronic annotation

Genes annotated directly (3):
- amdhd1.L (amidohydrolase domain containing 1 L homeolog): enables, IEA
- cad.L (carbamoyl-phosphate synthetase 2, aspartate transcarbamylase, and dihydroorotase L homeolog): enables, IEA
- XB5950266.L (allantoinase, mitochondrial-like L homeolog): enables, IEA

Further genes annotated to more specific terms (6):
dclre1a.L, dclre1b.L, dpys.L, mblac2.L, urah.L, urah.S
